Transcription factor: ZNF302 (zinc finger protein 302)
Species: Homo sapiens
Database: ChEA3, ARCHS4 co-expression library
Content: the 300 genes whose expression follows the factor's most closely across public RNA-seq samples

Co-expressed genes (300):
KCNJ2, PRRG3, GMFB, PLEKHA3, RPSAP48, RAB12, KCNJ3, MAFF, SINHCAFP3, FGF23, NEUROD2, CNNM2, RPS6KA6, GPM6A, IRF2BPL, GDPGP1, BTN3A2, SHOX, KLLN, SLITRK5, LCMT2, NEDD4L, NPM1P40, HS3ST1, LPAR4,
TNFSF13B, DNMT3A, ZNF414, CADM1, RPS15AP38, STAG2, HEPACAM, HTATSF1P1, MYO10, ATAD3C, PAQR7, BTBD7P1, EMX2, MARVELD2, KCNJ15, NDUFV3, DNASE1, SLITRK4, RNF150, BPNT1, USP8, MAVS, ZNF688, WIPF2, DAW1,
BROX, SLC60A2P1, ZNG1C, RPL23AP48, ZNF26, TRIM13, LIPH, LRRC69, ZC3H8, DPPA4, GPR85, LRAT, HNRNPA1P40, BMPR1B, NEUROD1, GJD2, LYPD4, RNF122, CD47, NTNG1, NABP1, AP1M1, CACNA1D, LENG9, FAM124A,
NEGR1, AHDC1, HNRNPA1P54, RPL17P25, PDGFA, APOOL, PLD5, ZNF121, USP27X, SCAND2P, CACNA1A, MAP6, SLC25A48, PCDHB1, BAP1, TTC28, ARID3A, MORC2, HSPA4, MAB21L3, MIX23, PPARA, NPIPA3, RAD54L2, RPLP0P2,
DOCK7, LHX2, LRRC37A, OXA1L, STK33P1, CELF5, HMGN1P14, SPG7, LIN52, NME7, PARD6B, PGBD4, BCDIN3D, RBM22P2, NOG, PCDHGA10, HLA-DQA1, S1PR2, FLVCR1, FOXD2, SPATA4, LMOD3, RPS15AP11, RPL36AP43, PSG2,
SLC2A4, PDZD7, FOXP1, FAM184B, SPATA17, UNCX, RPL37P6, RIC8B, FBXL18, ZNHIT1, MACC1, CACNG2, BTBD9, CCNI2, CYP3A5, HES4, TMEM200B, SENP2, CICP27, MTND3P25, ADAMTSL3, PIAS2, CNIH2, DPP6, FEZF2,
ARMCX7P, CELF4, SPINK9, SULT1A1, TPM4P1, ANO8, ZNF557, MLLT3, RPL36AP39, EI24, AVL9, GON4L, RPL37P25, PTGIR, PKNOX2, CEP43, TRIM45, VRK3, SCLY, RPGRIP1, PGM5P2, DALRD3, KLHL35, GTF2IP1, TTC7B,
NOVA2, WNT3, ERCC4, MMAB, TFAP4, GNRHR2, FKBP9P1, FADS3, MTHFD2P1, HES5, MTND5P21, CEP41, NOVA1, APOBEC3D, OSBPL6, TSLIG1, METTL2A, ZBTB8A, GPC2, ZNF493, ZNF618, SCUBE1, CENPV, GDF11, NIFKP4,
NCALD, VDAC1P8, TBC1D7, ELAVL3, LEMD1, CPEB1, ARHGEF10, PDE11A, SYAP1, PCDHA13, PPIAL4G, LPIN3, UCHL1, CFAP251, SDC3, RPS3AP46, YIPF4, RPL17P20, ZNG1E, ARK2C, DTX3, GPR35, CCDC34, EEF1A1P31, RPL27AP8,
RNF168, COA8, CWC15, TRIM41, ELFN1, MARCHF6, DCUN1D3, MAST4, TIMM50, SP100, ZPR1, CNTLN, KLHL34, MT-CO1, SREK1IP1, RPN1, RHD, NEDD8, ARHGEF26, LHX5, MEMO1, ANK3, DPYSL4, UBTFL9, DRC5,
RPS27P14, TTC17, RGS16, MECOM, OR9Q1, TXNL4A, NSUN5P2, EFNA5, SCRT1, RILPL1, ZSCAN18, MYO15A, SBK1, RHOXF2B, GRAMD4P3, METTL21A, PITX1, RAD52, UQCRB, CNR2, CTXN1, NAALADL2, NHLH1, ZNF578, SUZ12P1,
HOOK3, DNAJB5P1, SCYL3, INA, MARCKSL1P2, FBXL17, KIF5C, COX7B, HYPK, CIMIP2A, FBXO33, MSX1, PLAG1, RPS3AP42, RPS10P16, PPIB, RPS3AP47, SOX12, RPL31P11, ZNF397, CNOT6L, PPM1N, OR7E126P, MRPS23, NAT14
